Life stage: 517 min post first-cleavage Ce
Species: Caenorhabditis elegans
Database: WormBase development annotations
Description: The time period encompassing the 517th minute post first cleavage at 20 Centigrade with respect to Sulston's lineage tree.
Identifier: WBls:0000628
Parent terms: is a occurrent; is a C. elegans life stage occurring during 2-fold embryo; part of 2-fold embryo Ce

Genes expressed at this stage: WBPaper00040986 (56):
- elt-1 (GATA-type domain-containing protein;Transcription factor elt-1)
- die-1 (C2H2-type domain-containing protein)
- R144.3 (C2H2-type domain-containing protein)
- fkh-4 (Forkhead box protein fkh-4)
- eor-1 (C2H2-type domain-containing protein;Zinc finger protein)
- unc-130 (Forkhead box protein unc-130)
- gadr-1 (pseudo)
- ges-1 (Gut esterase 1)
- myrf-2 (Myelin regulatory factor homolog 2, N-terminal)
- egl-27 (Egg-laying defective protein 27;GATA-type domain-containing protein)
- F21D5.9 (C2H2-type domain-containing protein)
- rbm-26 (C3H1-type domain-containing protein;RRM domain-containing protein)
- lsy-27 (Zinc finger protein lsy-27)
- nfyb-1 (Nuclear transcription factor Y subunit nfyb-1)
- swsn-7 (ARID domain-containing protein;SWI/SNF chromatin remodeling complex subunit swsn-7)
- pgp-3 (Multidrug resistance protein pgp-3)
- C50F7.5 (Basic proline-rich protein)
- nhr-25 (Nuclear hormone receptor family member nhr-25)
- pal-1 (Homeobox protein pal-1)
- lin-26 (Transcription factor lin-26)
- zip-8 (bZIP transcription factor 8)
- madf-10 (MADF domain-containing protein)
- saeg-2 (Suppressor of activated egl-4 protein 2)
- lin-39 (Homeobox protein lin-39)
- ceh-16 (Homeobox protein engrailed-like ceh-16)
- moe-3 (CCCH-type zinc finger protein moe-3)
- ttx-3 (LIM/homeobox protein ttx-3)
- mnm-2 (Zinc finger protein mnm-2)
- cdc-5L (Cell division cycle 5-like protein)
- ceh-41 (Homeobox domain-containing protein)
- rad-54.L2 (Helicase ARIP4;Helicase ATP-binding domain-containing protein)
- cep-1 (Transcription factor cep-1)
- C25D7.10 (TPT domain-containing protein)
- ceh-6 (Homeobox protein ceh-6)
- nhr-69 (Nuclear hormone receptor family member nhr-69)
- tbx-8 (T-box transcription factor tbx-8)
- nhr-49 (NR LBD domain-containing protein;Nuclear hormone receptor family member nhr-49)
- ceh-21 (Homeobox protein ceh-21)
- egl-5 (Homeobox protein egl-5)
- pha-4 (Defective pharyngeal development protein 4)
- elt-6 (Transcription factor elt-6)
- nhr-68 (NR LBD domain-containing protein;Nuclear hormone receptor family member nhr-68)
- ama-1 (DNA-directed RNA polymerase II subunit RPB1)
- dsl-1 (Delta-like protein dsl-1)
- sup-37 (C2H2-type domain-containing protein)
- nhr-171 (Nuclear receptor domain-containing protein)
- ceh-43 (Homeobox domain-containing protein;Homeobox protein ceh-43)
- cnd-1 (Neurogenic differentiation factor 1)
- alr-1 (Homeobox ARX homolog alr-1)
- attf-4 (AT hook-containing protein attf-4)
- glp-1 (glp-1/Notch intracellular domain)
- mab-5 (Homeobox protein mab-5)
- sdz-28 (BTB domain-containing protein)
- nhr-23 (Nuclear hormone receptor family member nhr-23)
- dhhc-10 (Palmitoyltransferase)
- tps-2 (Alpha,alpha-trehalose-phosphate synthase;Trehalose-6-phosphate phosphatase C-terminal domain-containing protein)
